Organism: Bos taurus
Source: Gene Ontology annotations
Aspect: molecular function
Evidence codes: IBA biological aspect of ancestor; IEA electronic annotation; ISS sequence or structural similarity

Genes annotated directly (1):
- MVK: enables, IEA; ISS; IBA

GO term: mevalonate kinase activity
Catalysis of the reaction: (R)-mevalonate + ATP = (R)-5-phosphomevalonate + ADP + 2 H+.
Identifier: GO:0004496
Parent terms: is a kinase activity; is a phosphotransferase activity, alcohol group as acceptor
